Compounds and their targets, Probes & Drugs
Organism: Homo sapiens

PD169148: ADORA1 (covalent; biochemical pActivity 8.8; cellular pActivity 8.8)
PD135851: ADORA1 (covalent; biochemical pActivity 9.28; cellular pActivity 9.28)
PD135853: ADORA1 (covalent; biochemical pActivity 9.28; cellular pActivity 9.28)
PD135852: ADORA1 (covalent; biochemical pActivity 9.4; cellular pActivity 9.4)
PD135420: ADORA1 (covalent; biochemical pActivity 9.51; cellular pActivity 9.44); ADORA2A (biochemical pActivity 9.01)
DU172: ADORA1 (inhibitor, antagonist; covalent; biochemical pActivity 7.4); ADORA2A (biochemical pActivity 9.48)
PEONIFLORIN: ADORA1 (modulator)
T-62: ADORA1 (modulator; biochemical pActivity 5.17; drug target); ADORA2A (antagonist)
neladenoson: ADORA1 (partial agonist; biochemical pActivity 10.0)
LUF5831: ADORA1 (partial agonist; biochemical pActivity 7.7; cellular pActivity 7.64)
METRIFUDIL: ADORA2A (agonist, inhibitor; biochemical pActivity 5.5; cellular pActivity 6.12); ADORA1 (inhibitor; biochemical pActivity 7.12; cellular pActivity 7.41); ADORA3 (inhibitor; cellular pActivity 7.33)
SONEDENOSON: ADORA2A (agonist; biochemical pActivity 6.31; drug target); ADORA1 (biochemical pActivity 5.0); ADORA2B (biochemical pActivity 5.0)
UK-432097: ADORA2A (agonist; biochemical pActivity 7.98; drug target)
AZD4635: ADORA2A (agonist; biochemical pActivity 8.11; cellular pActivity 8.11); ADORA1 (biochemical pActivity 7.28; cellular pActivity 7.07); ADORA2B (biochemical pActivity 7.3)
APADENOSON: ADORA2A (agonist; biochemical pActivity 9.3; drug target); ADORA3 (agonist; biochemical pActivity 7.35); ADORA1 (agonist; biochemical pActivity 7.11)
EVODENOSON: ADORA2A (agonist; cellular pActivity 9.15; drug target)
SPONGOSINE: ADORA2A (agonist; drug target)
Piprinhydrinate: ADORA2A (antagonist)
INUPADENANT: ADORA2A (antagonist)
MRS1088: ADORA2A (antagonist; biochemical pActivity 4.3); ADORA3 (antagonist; biochemical pActivity 6.1; cellular pActivity 6.13); ADORA2B (biochemical pActivity 4.26)
CPFPX: ADORA2A (antagonist; biochemical pActivity 6.03); ADORA1 (antagonist; biochemical pActivity 8.9; cellular pActivity 8.9)
ETRUMADENANT: ADORA2A (antagonist; biochemical pActivity 7.0; cellular pActivity 8.12; drug target); ADORA2B (antagonist; biochemical pActivity 8.5; cellular pActivity 7.5); ADORA1 (cellular pActivity 7.06)
compound 10 [PMID: 31306001]: ADORA2A (antagonist; biochemical pActivity 7.17; cellular pActivity 6.84); ADORA1 (inverse agonist; biochemical pActivity 8.14; cellular pActivity 8.5)
KF 17837S: ADORA2A (antagonist; biochemical pActivity 7.7)
[125I]ZM-241385: ADORA2A (antagonist; biochemical pActivity 9.2)
inosine: ADORA2A (biochemical pActivity 4.3); ADORA1 (biochemical pActivity 4.78)
PD179998: ADORA2A (biochemical pActivity 4.33; cellular pActivity 4.57); ADORA2B (biochemical pActivity 4.33; cellular pActivity 4.57); ADORA1 (biochemical pActivity 5.48)
PD217485: ADORA2A (biochemical pActivity 4.45); ACHE (biochemical pActivity 7.43); ADORA1 (biochemical pActivity 4.73)
PD093865: ADORA2A (biochemical pActivity 4.64)
PD218869: ADORA2A (biochemical pActivity 4.64); LMNA (biochemical pActivity 5.15); TP53 (biochemical pActivity 5.05)
PD183367: ADORA2A (biochemical pActivity 4.68); ADORA2B (biochemical pActivity 4.68); ADORA1 (biochemical pActivity 5.6)
PD177901: ADORA2A (biochemical pActivity 4.82; cellular pActivity 4.96); ADORA2B (biochemical pActivity 4.82; cellular pActivity 4.96); ADORA1 (biochemical pActivity 5.33)
PD217742: ADORA2A (biochemical pActivity 4.96); ADORA1 (biochemical pActivity 4.68)
PD184766: ADORA2A (biochemical pActivity 4.96; cellular pActivity 5.07); ADORA2B (biochemical pActivity 4.96; cellular pActivity 5.07); ADORA1 (biochemical pActivity 5.7)
PD091740: ADORA2A (biochemical pActivity 5.0); ADORA1 (biochemical pActivity 7.1); ADORA2B (biochemical pActivity 7.96)
PD187906: ADORA2A (biochemical pActivity 5.02); ADORA1 (biochemical pActivity 4.78)
PD179440: ADORA2A (biochemical pActivity 5.19); ADORA1 (biochemical pActivity 4.33)
FR-166124: ADORA2A (biochemical pActivity 5.21); ADORA1 (biochemical pActivity 7.82)
MRS1476: ADORA2A (biochemical pActivity 5.21); ADORA3 (antagonist; biochemical pActivity 7.7; cellular pActivity 7.78); ADORA1 (biochemical pActivity 7.39)
PF470: ADORA2A (biochemical pActivity 5.21); GRM1 (cellular pActivity 4.52); GRM5 (modulator; biochemical pActivity 9.05; cellular pActivity 8.82)
